Organism: Homo sapiens
Source: GenCC gene-disease validity submissions

Genes (1):
- MT-TE (mitochondrially encoded tRNA glutamic acid): supportive (mitochondrial, Orphanet) PMID:15048886

Disease: mitochondrial myopathy with diabetes
Identifier: MONDO:0010773
